Oculocutaneous albinism type 7
Homo sapiens, Orphanet rare diseases and associated genes

A form of oculocutaneous albinism (OCA) characterized by skin and hair hypopigmentation (light blond to dark brown), nystagmus, iris transillumination, visual acuity ranging from 6/9 to 3/60 and hypopigmentation of the peripheral ocular fundus. Photophobia is not a major feature.

Identifier: ORPHA:352745
Parent terms: is a Oculocutaneous albinism

Associated genes (1):
- LRMDA (leucine rich melanocyte differentiation associated): disease-causing germline mutation(s), PMID:23395477
